pericardial effusion
Rattus norvegicus, Alliance of Genome Resources disease annotations

A pericardium disease that is characterized by an abnormal accumulation of fluid in the pericardial cavity.

Identifier: DOID:118
Synonyms: chylopericardium; chylopericardiums; pericardial effusions
Parent terms: is a pericardium disease
Evidence codes: IEA electronic annotation

Associated genes (1):
- Il10 (interleukin 10): marker via orthology, IEA based on IL10 (Hsa)
